mir-129
Rattus norvegicus, miEAA, miRBase Family precursor

microRNAs (2):
- rno-mir-129-1
- rno-mir-129-2
